Gene set: negative regulation of neuron differentiation (GO:0045665)
Species: Danio rerio
Database: FishEnrichr library GO Biological Process GeneRIF
Set type: genes linked to the term through PubMed papers that mention both

Genes (16):
- lingo1b (leucine rich repeat and Ig domain containing 1b)
- robo2 (roundabout, axon guidance receptor, homolog 2 (Drosophila))
- dre-mir-26b (microRNA 26b)
- kmt2a (lysine methyltransferase 2A)
- id1 (inhibitor of DNA binding 1, HLH protein)
- kremen1 (kringle containing transmembrane protein 1)
- gbx2 (gastrulation brain homeobox 2)
- robo3 (roundabout, axon guidance receptor, homolog 3 (Drosophila))
- gnrh3 (gonadotropin-releasing hormone 3)
- igf1rb (insulin like growth factor 1b receptor)
- arnt2 (aryl hydrocarbon receptor nuclear translocator 2)
- phox2bb (paired like homeobox 2Bb)
- sim1a (SIM bHLH transcription factor 1a)
- chodl (chondrolectin)
- gbx1 (gastrulation brain homeobox 1)
- ctdsp2 (CTD small phosphatase 2)
